# hsa-miR-361-3p

Organism: Homo sapiens
Source: Harmonizome dataset TargetScan Predicted Conserved microRNA Targets
Set type: microRNA
Association: target gene-microRNA associations predicted using conserved miRNA seed sequences
Measurement: association by computational motif search

Genes (208):
CEMIP2, OGT, NFAT5, TOMM20, CAMK2B, PODXL, TSPAN1, IRGQ, TMBIM1, IQCC, BEST4, KDM5C, USP47, MGLL, SEPTIN3, MFSD12, ETV4, TUFT1, DFFB, PIM2, TFE3, HACD3, ABCB9, FADS6, TMEM35A,
S100PBP, HEATR1, TMED9, GOSR2, KCTD2, BEAN1, UBXN10, RGMB, RAD9A, SYN2, PIK3C2B, ZNF513, SYT3, TXLNA, FOXJ1, PLD3, CEBPA, TAOK2, PTPRU, SYNPO, TLCD2, DSTYK, PDAP1, MTCL2, SYNGAP1,
FOXH1, RAP2B, DUSP15, NLGN2, ALX4, RAB5B, TGFBR3, TRIM9, RARA, MAP2K7, HOXC6, SLC30A3, DNAJB12, SLC4A8, FBXL19, PRR12, SMG1, PELI3, PPP2R5B, MFSD6, ARNT, GSE1, MAFK, NFE2L1, CDS2,
TMEM115, FUBP1, UBN2, NXPH3, TSPYL2, ATP1B2, EEIG1, CASK, ARFRP1, SENP3, PPP1R10, PLK3, SOX8, SCAMP1, CCDC120, LDB3, KCNIP2, LDB1, CDC42BPB, KPNA1, POU2F2, ZNF740, MED1, PAX2, TM9SF4,
CBX5, TET3, AUP1, SHISA4, EDC3, AJUBA, PSMF1, IER5, DAGLA, ATXN7L3, CNNM1, HPCA, EIF4G1, FGFR1, AJAP1, CNNM3, THRA, FZD5, MAML1, SMAD2, CLDN2, WDTC1, ACVR2B, RNF40, CNGB1,
ANKRD52, CSNK1D, CPLX2, MBD6, SZRD1, IER5L, SPTBN2, LRATD1, KCNJ10, ELK1, CACNG7, MYOG, GALNT16, LPGAT1, SCUBE3, NPAS4, SLC12A5, CFL1, SOX13, PFN1, TEAD3, CADM4, SLC48A1, NIT1, FKBP8,
SMG6, AKAP6, PCDH1, PXMP4, SYNPO2, MAZ, ORAI2, NRIP1, ZBTB18, ADRA2B, PLPPR2, ZNRF3, MINK1, ELAVL2, CGNL1, UBALD2, BRSK1, VASN, BTRC, NFAM1, SETD1A, ATXN1L, EPOP, FAM131A, NKAIN2,
KIAA0930, ZNF512B, PDZD4, TTL, FAIM2, IGF2BP1, CISD3, SEMA6B, HNRNPA3, BCORL1, BSN, SRGAP3, RUNX1T1, TNNI1, ELL, CACNG2, RNF222, CACNA1C, ANTXR2, TMEM120B, HIF1AN, BACH2, IGLON5, PHF21A, DLG2,
MEX3A, ZDHHC9, KMT2D, FOXP4, TSPAN14, GATAD2B, WASF2, TANC2

Link: http://www.targetscan.org/cgi-bin/targetscan/vert_70/targetscan.cgi?mirg=hsa-miR-361-3p
